Disease: obstructive sleep apnea
Species: Homo sapiens
Database: Rat Genome Database disease ontology annotations
Description: A sleep apnea that is characterized by repeated collapse and obstruction of the upper airway during sleep, which results in reduced airflow (hypopnea) or complete airflow cessation (apnea), oxygen desaturation, and arousals from sleep.
Identifier: DOID:0050848
Synonyms: obstructive sleep apneas; obstructive sleep apnea syndrome; OSAHS; Sleep Apnea Hypopnea Syndrome; upper airway resistance sleep apnea syndrome
Parent terms: is a sleep apnea
Evidence codes: EXP inferred from experiment; IAGP association of genotype and phenotype; IDA direct assay; IEP expression pattern; ISO sequence orthology; ISS sequence or structural similarity

Genes annotated directly (116):
- TMEM208 (transmembrane protein 208): IAGP from ClinVar PMID:25741868
- CXCL6 (C-X-C motif chemokine ligand 6): IEP PMID:15988615
- MAPT (microtubule associated protein tau): IEP PMID:35504110
- IL33R (interleukin 33 receptor): IEP PMID:28960823
- CYSLTR1 (cysteinyl leukotriene receptor 1): IEP PMID:18490405
- MMP9 (matrix metallopeptidase 9): IDA PMID:19652426 | disease progression, IEP PMID:20836084
- DENND5B (DENN domain containing 5B): IAGP from ClinVar PMID:25741868
- MECP2 (methyl-CpG binding protein 2): IAGP from ClinVar PMID:10508514; IAGP from ClinVar PMID:11007980; IAGP from ClinVar PMID:25741868
- GC (GC vitamin D binding protein): susceptibility, IAGP PMID:30782293
- ITPR1 (inositol 1,4,5-trisphosphate receptor type 1): IAGP from ClinVar PMID:10664581
- MUC1 (mucin 1, cell surface associated): IEP PMID:19336590
- ALMS1 (ALMS1 centrosome and basal body associated protein): IAGP from ClinVar PMID:17594715
- ADRB1 (adrenoceptor beta 1): susceptibility, IAGP PMID:20948559
- COL6A1 (collagen type VI alpha 1 chain): IAGP from ClinVar PMID:25741868
- STAT1 (signal transducer and activator of transcription 1): IAGP from ClinVar PMID:28492532
- HGSNAT (heparan-alpha-glucosaminide N-acetyltransferase): IAGP from ClinVar PMID:25741868
- COL2A1 (collagen type II alpha 1 chain): IAGP from ClinVar PMID:15895462; IAGP from ClinVar PMID:25741868
- LEPR (leptin receptor): susceptibility, IAGP PMID:18204169
- PURA (purine rich element binding protein A): IAGP from ClinVar; IAGP from ClinVar PMID:25439098
- DDX3X (DEAD-box helicase 3 X-linked): IAGP from ClinVar PMID:25741868
- EDN1 (endothelin 1): IAGP PMID:18580062; IEP PMID:17198911; ISO PMID:19358946
- NSD1 (nuclear receptor binding SET domain protein 1): IAGP from ClinVar PMID:25741868
- BMP7 (bone morphogenetic protein 7): ISS from MouseDO
- SCN5A (sodium voltage-gated channel alpha subunit 5): IAGP from ClinVar PMID:15840476
- PIK3CA (phosphatidylinositol-4,5-bisphosphate 3-kinase catalytic subunit alpha): IAGP from ClinVar; IAGP from ClinVar PMID:15016963
- SLC9A3 (solute carrier family 9 member A3): ISO PMID:27606885
- PRR12 (proline rich 12): IAGP from ClinVar PMID:25741868
- HMOX1 (heme oxygenase 1): IEP PMID:17511582
- BICD2 (BICD cargo adaptor 2): IAGP from ClinVar PMID:25741868
- ZFX (zinc finger protein X-linked): IAGP from ClinVar PMID:25741868
- IL1B (interleukin 1 beta): IEP PMID:20040038; ISO PMID:19342292
- ALX4 (ALX homeobox 4): IAGP from ClinVar PMID:19692347
- TTN (titin): IAGP from ClinVar PMID:17576681; IAGP from ClinVar PMID:25741868
- CAMK2B (calcium/calmodulin dependent protein kinase II beta): IAGP from ClinVar PMID:28492532
- AGO2 (argonaute RISC catalytic component 2): IAGP from ClinVar PMID:25741868
- GHSR (growth hormone secretagogue receptor): IAGP from ClinVar PMID:25741868; ISO PMID:26943473
- CYSLTR2 (cysteinyl leukotriene receptor 2): IEP PMID:18490405
- ELN (elastin): IAGP from ClinVar PMID:28492532
- GHRH (growth hormone releasing hormone): IEP PMID:16750036 | treatment, ISO PMID:23815362
- GNAS (GNAS complex locus): IAGP from ClinVar PMID:10980525
- DDC (dopa decarboxylase): IAGP from ClinVar PMID:25001633
- CHD4 (chromodomain helicase DNA binding protein 4): IAGP from ClinVar PMID:25741868
- NRG1 (neuregulin 1): susceptibility, IAGP PMID:25325441
- GCH1 (GTP cyclohydrolase 1): IAGP from ClinVar PMID:23660475
- TUBB4A (tubulin beta 4A class IVa): IAGP from ClinVar PMID:22791712
- NR3C1 (nuclear receptor subfamily 3 group C member 1): IEP PMID:15611350
- NOS2 (nitric oxide synthase 2): IEP PMID:18098375 | severity, IEP PMID:18413499
- KMT2A (lysine methyltransferase 2A): IAGP from ClinVar; IAGP from ClinVar PMID:22795537; IAGP from ClinVar PMID:25741868
- CCL2 (C-C motif chemokine ligand 2): IEP PMID:20855682
- SATB2 (SATB homeobox 2): IAGP from ClinVar PMID:25741868
- CTSS (cathepsin S): IEP PMID:33062070
- LTC4S (leukotriene C4 synthase): IEP PMID:25211287
- IL10 (interleukin 10): ISO PMID:22143914
- UGP2 (UDP-glucose pyrophosphorylase 2): IAGP from ClinVar PMID:25741868
- IL6 (interleukin 6): IEP PMID:20668869
- VARS2 (valyl-tRNA synthetase 2, mitochondrial): IAGP from ClinVar PMID:25741868
- POC1A (POC1 centriolar protein A): IAGP from ClinVar PMID:25741868
- HBB (hemoglobin subunit beta): severity, IDA PMID:19774216
- MTOR (mechanistic target of rapamycin kinase): IAGP from ClinVar PMID:23636326; IAGP from ClinVar PMID:27279227
- SCN2A (sodium voltage-gated channel alpha subunit 2): IAGP from ClinVar; IAGP from ClinVar PMID:28492532
- APP (amyloid beta precursor protein): IEP PMID:35504110
- LEP (leptin): IEP PMID:18606530
- CACNA1A (calcium voltage-gated channel subunit alpha1 A): IAGP from ClinVar PMID:25741868
- KMT2C (lysine methyltransferase 2C): IAGP from ClinVar PMID:25741868
- PTX3 (pentraxin 3): severity, IEP PMID:28960823
- ASXL2 (ASXL transcriptional regulator 2): IAGP from ClinVar PMID:27693232
- CCL5 (C-C motif chemokine ligand 5): severity, IEP PMID:20847078
- TNF (tumor necrosis factor): IEP PMID:14633242; IEP PMID:20846669 | susceptibility, IAGP PMID:19022640
- NTRK1 (neurotrophic receptor tyrosine kinase 1): IEP PMID:17667845
- TBCD (tubulin folding cofactor D): IAGP from ClinVar PMID:25741868
- HCRT (hypocretin neuropeptide precursor): IEP PMID:15627867
- CHD2 (chromodomain helicase DNA binding protein 2): IAGP from ClinVar PMID:25384982
- CHD7 (chromodomain helicase DNA binding protein 7): IAGP from ClinVar PMID:25741868
- CRP (C-reactive protein): IDA PMID:21493247
- CAMK2D (calcium/calmodulin dependent protein kinase II delta): IAGP from ClinVar PMID:25741868
- SLC35A2 (solute carrier family 35 member A2): IAGP from ClinVar PMID:25741868
- PLA2G7 (phospholipase A2 group VII): IEP PMID:21698055
- TUBB2A (tubulin beta 2A class IIa): IAGP from ClinVar PMID:25741868
- NOTCH2 (notch receptor 2): IAGP from ClinVar PMID:25741868
- ARV1 (ARV1 fatty acid homeostasis modulator): IAGP from ClinVar PMID:25741868
- CYBA (cytochrome b-245 alpha chain): severity, IEP PMID:20367952
- HP (haptoglobin): IEP PMID:19566894
- SELENON (selenoprotein N): IAGP from ClinVar PMID:12192640; IAGP from ClinVar PMID:17576681; IAGP from ClinVar PMID:25741868
- SDHD (succinate dehydrogenase complex subunit D): IAGP from ClinVar PMID:25741868
- SLC6A4 (solute carrier family 6 member 4): IAGP PMID:19014073
- ICAM1 (intercellular adhesion molecule 1): IEP PMID:20004360
- SLC12A2 (solute carrier family 12 member 2): IAGP from ClinVar PMID:25741868
- FGFR3 (fibroblast growth factor receptor 3): IAGP from ClinVar PMID:10607835
- ADORA1 (adenosine A1 receptor): ISO PMID:18787037
- TRAPPC4 (trafficking protein particle complex subunit 4): IAGP from ClinVar PMID:25741868
- ACE (angiotensin I converting enzyme): ISO PMID:24775918 | severity, IAGP PMID:19482546 | susceptibility, IAGP PMID:20182789
- CSNK2A1 (casein kinase 2 alpha 1): IAGP from ClinVar PMID:11574463
- GHRL (ghrelin and obestatin prepropeptide): ISO PMID:26943473
- TNFRSF1A (TNF receptor superfamily member 1A): IEP PMID:19148690
- SERPINE1 (serpin family E member 1): IEP PMID:18330639
- MAGEL2 (MAGE family member L2): IAGP from ClinVar PMID:25473036
- BDNF (brain derived neurotrophic factor): IDA PMID:16061712
- RELA (RELA proto-oncogene, NF-kB subunit): IEP PMID:17013605
- NGF (nerve growth factor): IEP PMID:17667845
- ABCB1 (ATP binding cassette subfamily B member 1): ISO PMID:19323616
- GATA4 (GATA binding protein 4): IAGP from ClinVar PMID:28492532
- CTSK (cathepsin K): IAGP from ClinVar PMID:10074491
- TARDBP (TAR DNA binding protein): exacerbates, IEP PMID:38104368
- KIF7 (kinesin family member 7): IAGP from ClinVar PMID:16199547
- EDNRA (endothelin receptor type A): EXP from CTD PMID:20083432; IAGP PMID:20083432; ISO PMID:19358946
- MEGF10 (multiple EGF like domains 10): IAGP from ClinVar PMID:25741868
- VDR (vitamin D receptor): susceptibility, IAGP PMID:30782293
- PUF60 (poly(U) binding splicing factor 60): IAGP from ClinVar; IAGP from ClinVar PMID:25741868
- PTGS2 (prostaglandin-endoperoxide synthase 2): IEP PMID:18413499
- FLVCR1 (FLVCR choline and heme transporter 1): IAGP from ClinVar PMID:21070897; IAGP from ClinVar PMID:28492532
- SFTPB (surfactant protein B): IEP PMID:25953386
- QRICH1 (glutamine rich 1): IAGP from ClinVar PMID:25741868
- NOS3 (nitric oxide synthase 3): IAGP PMID:18651156; IEP PMID:16806535; IEP PMID:20159829 | severity, IEP PMID:18413499
- IL33 (interleukin 33): severity, IEP PMID:28960823
- AGTPBP1 (ATP/GTP binding carboxypeptidase 1): IAGP from ClinVar PMID:25741868
- NPC1 (NPC intracellular cholesterol transporter 1): IAGP from ClinVar PMID:28492532

Genes annotated directly: IAGP from ClinVar (20):
ACTB, ADAR, AFG2B, ANK3, ANKRD11, ARID1B, BAZ2B, CTCF, EIF2S3, EIF5A, GLI2, HECW2, KDM5B, KIF5B, LAS1L, LINS1, NEXMIF, NRP2, SLC17A5, UNC80

Shown not to apply (1):
- SLC6A4 : no association, IAGP PMID:15867649; IAGP PMID:16215942
